Organism: Caenorhabditis elegans
Source: WormBase anatomy annotations

Genes expressed here (3):
- elt-6 (Transcription factor elt-6): WBPaper00004833
- egl-18 (Putative transcription factor egl-18): WBPaper00004833
- hcp-3 (Histone H3-like centromeric protein hcp-3): uncertain, WBPaper00005281

Structure: ABalppaaaa
embryonic cell
Identifier: WBbt:0006506
Parent terms: is a apoptotic cell; is a embryonic cell
